GO term: apical part of cell
Species: Macaca mulatta
Database: Gene Ontology annotations
Description: The region of a polarized cell that forms a tip or is distal to a base. For example, in a polarized epithelial cell, the apical region has an exposed surface and lies opposite to the basal lamina that separates the epithelium from other tissue.
Identifier: GO:0045177
Synonyms: apical region of cell
Parent terms: is a cellular anatomical structure
Child terms with annotated genes: brush border (76); apical plasma membrane (331); apical cytoplasm (4); basal body patch (1)
Aspect: cellular component
Further genes annotated only to more specific terms: 329
Evidence codes: IBA biological aspect of ancestor; IEA electronic annotation; ISS sequence or structural similarity

Genes annotated directly (8):
- C5AR1 (complement C5a receptor 1): located in, IEA; ISS
- CDH2 (cadherin 2): is active in, IBA
- DPEP1 (dipeptidase 1): located in, IEA; ISS
- EZR (ezrin): located in, IEA | is active in, IBA
- FRMPD2 (FERM and PDZ domain containing 2): is active in, IBA
- LRTOMT (leucine rich transmembrane and O-methyltransferase domain containing): located in, ISS
- MPDZ (multiple PDZ domain crumbs cell polarity complex component): is active in, IBA
- NF2 (NF2, moesin-ezrin-radixin like (MERLIN) tumor suppressor): located in, IEA | is active in, IBA

Genes annotated directly: located in, IEA (65):
ABCB11, ABCG5, ACTG1, ACVR1, ADGRF5, AQP8, ARHGEF18, ATP6V0A4, BYSL, C5AR2, CD36, CDC42, CDHR2, CHL1, CLCN5, CLIC4, CRB3, CTNNB1, CUBN, DCHS1, DCHS2, DUOXA2, DVL2, DYNC2H1, DYNC2LI1,
EDAR, EMP2, ENPEP, FAP, FAT4, FZD3, FZD6, HFE, HOMER1, HOMER2, IFIT5, JAG1, KNCN, LDLR, LGMN, LRP2, MGAM, MGAM2, MYL12B, NEDD1, NHERF1, NHERF4, NUMB, PARD6B, PCM1,
PDZK1, PLAT, PRKCI, PTCH1, REN, SI, SIPA1L3, SLC11A2, SLC1A1, SLC4A9, SLC7A11, SPP1, USH1C, VASH1, VCAM1

Genes annotated directly: is active in, IBA | located in, IEA (6):
- MSN (moesin)
- PATJ (PATJ crumbs cell polarity complex component)
- CA2 (carbonic anhydrase 2)
- SVBP (small vasohibin binding protein)
- RDX (radixin)
- EPB41L4B (erythrocyte membrane protein band 4.1 like 4B)

Genes annotated directly: is active in, IEA (6):
CRB1, CRB2, IRF6, KCNQ1, PALS1, SERPINB5
